Disease: Noonan syndrome 1
Species: Drosophila melanogaster
Database: Alliance of Genome Resources disease annotations
Description: A Noonan syndrome that has material basis in the PTPN11 gene on chromosome 12q24.
Identifier: DOID:0060578
Synonyms: Noonan syndrome type 1; NS1
Parent terms: is a autosomal dominant disease; is a Noonan syndrome
Evidence codes: IEA electronic annotation

Associated genes (1):
- csw (corkscrew): implicated, CEA (P{UASp-csw.T73I}unspecified) PMID:32457793; CEA (P{UASp-csw.A72S}unspecified) PMID:19804763; CEA (P{UASp-csw.I282V}unspecified) PMID:19804763; 3 more | implicated via orthology, IEA based on PTPN11 (Hsa), Ptpn11 (Mmu)
